Organism: Homo sapiens
Source: DSigDB
Evidence: Therapeutic Target Database

Inhibitor (4):
CCNA2, CDK2, CDK9, PCNA

Compound: MERIOLIN 8
